Childhood Ependymoma
Homo sapiens, DisGeNET, all sources

UMLS: C1851584
Class: Neoplastic Process

Score 0.1 to 0.3 (1):
RELA

Score below 0.1, mostly text-mined (146):
- TP53 (tumor protein p53)
- EGFR (epidermal growth factor receptor)
- MME (membrane metalloendopeptidase)
- ZFTA (zinc finger translocation associated)
- CDKN2A (cyclin dependent kinase inhibitor 2A)
- MDM2 (MDM2 proto-oncogene)
- VEGFA (vascular endothelial growth factor A)
- YAP1 (Yes1 associated transcriptional regulator)
- ATRX (ATRX chromatin remodeler)
- CDKN2B (cyclin dependent kinase inhibitor 2B)
- TNC (tenascin C)
- IL6 (interleukin 6)
- KIT (KIT proto-oncogene, receptor tyrosine kinase)
- NOTCH1 (notch receptor 1)
- PTEN (phosphatase and tensin homolog)
- SST (somatostatin)
- MAMLD1 (mastermind like domain containing 1)
- CD274 (CD274 molecule)
- JAG1 (jagged canonical Notch ligand 1)
- APC (APC regulator of Wnt signaling pathway)
- ASAH1 (N-acylsphingosine amidohydrolase 1)
- CCND1 (cyclin D1)
- CALCR (calcitonin receptor)
- CALR (calreticulin)
- CAPS (calcyphosine)
- CASP8 (caspase 8)
- CD44 (CD44 molecule (IN blood group))
- CD151 (CD151 molecule (Raph blood group))
- CDK6 (cyclin dependent kinase 6)
- CHI3L1 (chitinase 3 like 1)
- DAPK1 (death associated protein kinase 1)
- DCX (doublecortin)
- DRD1 (dopamine receptor D1)
- DRD2 (dopamine receptor D2)
- EPHB2 (EPH receptor B2)
- EPO (erythropoietin)
- ERBB4 (erb-b2 receptor tyrosine kinase 4)
- ERCC1 (ERCC excision repair 1, endonuclease non-catalytic subunit)
- ETFA (electron transfer flavoprotein subunit alpha)
- EZH2 (enhancer of zeste 2 polycomb repressive complex 2 subunit)
- FCGR1A (Fc gamma receptor Ia)
- FGFR1 (fibroblast growth factor receptor 1)
- FGFR3 (fibroblast growth factor receptor 3)
- FOXJ1 (forkhead box J1)
- GFAP (glial fibrillary acidic protein)
- GH1 (growth hormone 1)
- GNAO1 (G protein subunit alpha o1)
- HOXA9 (homeobox A9)
- HTR1B (5-hydroxytryptamine receptor 1B)
- IDH1 (isocitrate dehydrogenase (NADP(+)) 1)
- CXCL8 (C-X-C motif chemokine ligand 8)
- JAG2 (jagged canonical Notch ligand 2)
- KDR (kinase insert domain receptor)
- L1CAM (L1 cell adhesion molecule)
- LAMA2 (laminin subunit alpha 2)
- STMN1 (stathmin 1)
- MAP2 (microtubule associated protein 2)
- MCAM (melanoma cell adhesion molecule)
- MEN1 (menin 1)
- MET (MET proto-oncogene, receptor tyrosine kinase)
- MGMT (O-6-methylguanine-DNA methyltransferase)
- MKI67 (marker of proliferation Ki-67)
- MUC1 (mucin 1, cell surface associated)
- MYCN (MYCN proto-oncogene, bHLH transcription factor)
- NUCLEOLIN (nucleolin multifunctional protein)
- NF2 (NF2, moesin-ezrin-radixin like (MERLIN) tumor suppressor)
- NFIC (nuclear factor I C)
- OTX2 (orthodenticle homeobox 2)
- PAX5 (paired box 5)
- PDGFRA (platelet derived growth factor receptor alpha)
- PDGFRB (platelet derived growth factor receptor beta)
- ABCB1 (ATP binding cassette subfamily B member 1)
- PIK3CA (phosphatidylinositol-4,5-bisphosphate 3-kinase catalytic subunit alpha)
- PIK3CB (phosphatidylinositol-4,5-bisphosphate 3-kinase catalytic subunit beta)
- PIK3CD (phosphatidylinositol-4,5-bisphosphate 3-kinase catalytic subunit delta)
- PIK3CG (phosphatidylinositol-4,5-bisphosphate 3-kinase catalytic subunit gamma)
- PLG (plasminogen)
- RAC2 (Rac family small GTPase 2)
- RBL2 (RB transcriptional corepressor like 2)
- RRM1 (ribonucleotide reductase catalytic subunit M1)
- S100A1 (S100 calcium binding protein A1)
- S100A2 (S100 calcium binding protein A2)
- S100A4 (S100 calcium binding protein A4)
- S100A6 (S100 calcium binding protein A6)
- S100B (S100 calcium binding protein B)
- SHH (sonic hedgehog signaling molecule)
- SLC6A8 (solute carrier family 6 member 8)
- SMARCB1 (SWI/SNF related BAF chromatin remodeling complex subunit B1)
- SMN1 (survival of motor neuron 1, telomeric)
- SMN2 (survival of motor neuron 2, centromeric)
- SNCA (synuclein alpha)
- SOX4 (SRY-box transcription factor 4)
- SOX9 (SRY-box transcription factor 9)
- SOX10 (SRY-box transcription factor 10)
- SOX11 (SRY-box transcription factor 11)
- SPINK1 (serine peptidase inhibitor Kazal type 1)
- STAT3 (signal transducer and activator of transcription 3)
- STC1 (stanniocalcin 1)
- ABCC8 (ATP binding cassette subfamily C member 8)
- SYP (synaptophysin)
- ZEB1 (zinc finger E-box binding homeobox 1)
- TDG (thymine DNA glycosylase)
- TSPAN4 (tetraspanin 4)
- CLDN5 (claudin 5)
- TTR (transthyretin)
- TWIST1 (twist family bHLH transcription factor 1)
- PSCA (prostate stem cell antigen)
- PROM1 (prominin 1)
- KRT75 (keratin 75)
- NHERF1 (NHERF family PDZ scaffold protein 1)
- AKR1A1 (aldo-keto reductase family 1 member A1)
- TUBB3 (tubulin beta 3 class III)
- HOXB13 (homeobox B13)
- IPO7 (importin 7)
- MXD4 (MAX dimerization protein 4)
- NES (nestin)
- RASSF1 (Ras association domain family member 1)
- EPB41L3 (erythrocyte membrane protein band 4.1 like 3)
- CBY1 (chibby 1, beta catenin antagonist)
- GLS2 (glutaminase 2)
- SHC3 (SHC adaptor protein 3)
- TET2 (tet methylcytosine dioxygenase 2)
- BEX1 (brain expressed X-linked 1)
- MIB1 (MIB E3 ubiquitin protein ligase 1)
- HES4 (hes family bHLH transcription factor 4)
- ARMC9 (armadillo repeat containing 9)
- ESX1 (ESX homeobox 1)
- TP53INP1 (tumor protein p53 inducible nuclear protein 1)
- AZIN2 (antizyme inhibitor 2)
- CFAP276 (cilia and flagella associated protein 276)
- SIK1 (salt inducible kinase 1)
- GADL1 (GAD like acidic amino acid decarboxylase 1)
- EZHIP (EZH inhibitory protein)
- MIR10A (microRNA 10a)
- MIR10B (microRNA 10b)
- MIR15A (microRNA 15a)
- MIR181C (microRNA 181c)
- MIR19A (microRNA 19a)
- MIR221 (microRNA 221)
- MIR24-1 (microRNA 24-1)
- MIR29A (microRNA 29a)
- MIR34C (microRNA 34c)
- MIR135B (microRNA 135b)
- MIR146B (microRNA 146b)
- LINC00899 (long independently transcribed non-coding RNA 899)
- SIK1B
